Transcription factor: HOXB4 (homeobox B4)
Species: Homo sapiens
Database: ChEA3 tissue library, lung
Content: genes co-expressed with the factor in samples of this tissue

Co-expressed genes (300):
HOXB3, HOXB6, YPEL4, ZSCAN23, PCOLCE, FOXD1, DDR2, SYDE1, DBN1, NTF3, FOXL1, P3H3, MAGED4, CSPG4, ARHGEF25, ZFTA, TRO, HOXA2, ADCY9, GPR176, TBX5, ADGRA2, CLMP, MXRA8, TSHZ3,
ZHX3, EFEMP2, MAP1A, SERPINH1, SEPTIN11, CUL7, TRAM2, HAND2, CAND2, SALL1, LOXL1, CNRIP1, UST, TMEM200C, TLN2, KIRREL1, FAP, ZCCHC24, DSEL, EVA1B, GPSM1, PRKG1, FBN1, MAGED4B, ATP8B2,
PRDM8, LRRC17, ARHGEF40, FBXL7, WNT5A, SACS, PABPC1P4, H1-9P, EMILIN1, COL6A3, HOXB2, PCDHGA3, TEX22, VIM, CHN1, RBFOX2, CEND1, SCN9A, UBE2Q2P16, BAALC, PAMR1, CTTNBP2, NKX2-6, CLEC11A, HOXA7,
PCDH18, DRP2, CCDC8, RP11-174O3.3, ZBTB46, TMEM158, FKBP10, NPR2, CLIP3, PCDHGA7, STARD13, PDGFRA, TBX3, H2BP2, ZKSCAN2, SNAI2, AC093724.2, C14orf132, ECM1, FGD1, GPX8, S1PR3, PRSS12, CHRM2, AXL,
PRICKLE2, NID2, LPAR1, KCNMA1, TBX2, MICU3, ANXA6, CLDN11, PARVA, OSR1, ALDH1L2, PCDHGB4, DLG4, SH3PXD2A, PCBP4, RFLNA, LTBP1, ZNF75A, EVC, P3H1, SPECC1L, COL13A1, ARSJ, CSDC2, SCARF2,
RAB23, NES, DNAJB5, TCEAL7, ANO4, DACT1, ADAMTS7, UBE4B, BNC2, CHAC1, COL6A2, DKK3, COL16A1, SEC22B, CTTNBP2NL, RIN1, H3C6, RP11-480G7.2, TNFRSF10D, GREM1, PCDHGB3, CDK15, AC009014.3, MMP2, RGMB,
MBLAC1, COL12A1, TMTC1, MCC, LPAR4, CD248, MRC2, FRMD6, SH3RF3, RUNX1T1, PDE5A, VAT1L, EVC2, ZMAT3, FGFR1, TMEM35A, AC023908.1, ADAMTS2, PABPC5, SCN8A, SLC2A10, TRPC4, TRAK2, DNMBP, GLT8D2,
MAPK7, SMIM10L2B, MAGEA5P, LAMA4, INSYN2B, LRCH2, WLS, EPG5, RP11-505K9.3, MAP3K12, PCDHGC5, ZBTB47, TPM2, CTC-281F24.5, BLID, ARSB, CRYBA1, RIC1, TCF21, SNCAIP, SNX32, RP11-301M17.1, RECK, H3-7, LNP1,
PDZRN3, PCDHGB7, KIAA1549L, RCN1P2, AC092835.2, NAV1, HOXA4, RAB11FIP5, SLC36A1, PLOD1, GPR161, GAGE2E, HIC1, EIF2AK4, GDF11, TXLNA, ARID5B, CTIF, C6orf120, LARP6, CEP170, NUMBL, RXFP4, CIBAR1, PRPH2,
PCDHGA9, ANGPTL2, SMG6, MARCHF4, RANBP1, BCAR1, DIP2C, H2AB3, NCS1, NID1, COL1A2, ARHGEF17, HBZ, ADAMTSL1, HSPA12A, RP11-864I4.1, ZNF629, ROR2, PPP1R9B, SGCD, STRIP1, PCDHGC3, EFS, CTB-50L17.10, LINC02693,
OGFOD1P1, SKIC3, BLZF2P, FGF5, EXT1, CHCHD3P2, PXDN, RP11-182J1.14, CNTNAP1, ACTC1, NR2F1, AC104389.1, COL6A1, PPM1F, HS6ST1, BDKRB2, MAP4, DENND2A, TMEM26, SGIP1, MMP14, PDPK1, ZNF462, AK5, RCN1,
SEC31A, GTF3C1, ZSWIM8, PALM2AKAP2, ZNF512, BACE1, MAGEA4, LOXL2, PLOD3, AC243587.1, HMGN2P5, LAMB1, CSPG4P5, FZD1, PHB2, BRINP3, TCF12, RP11-424C20.2, FAM106DP, NAP1L5, RTL8C, PDPR, RHOXF2, FGF10, PRRX1
